Organism: Homo sapiens
Source: Harmonizome dataset CCLE Cell Line Gene Mutation Profiles
Set type: cell line
Association: gene-cell line associations by mutation of gene in cell line
Measurement: gene mutation by hybrid capture sequencing

Genes (103):
ADAM28, ADAMTSL3, ADGRG4, ALPK1, ALS2, ATM, ATR, AURKC, BCR, BRIP1, C1QTNF12, CACNB2, CASP8, CDKL2, CDKL3, CDKN2A, CEP43, CHD8, CLTCL1, COL1A1, COQ8B, CREB3L2, CREBBP, CTNNB1, CXCL12,
CYB5R4, CYLD, DAPK3, DNAH8, DRD2, DST, EPHA6, ETV1, F8, FBN2, FCGR2B, FIP1L1, FLI1, FLT4, FN1, FURIN, GRIA3, GRK3, GUCY2C, HDAC2, HERC2, ILK, ITGB1, ITPR2, KDM5A,
KLK7, KMT2C, MAML3, MAP2K1, MYB, MYLK, NCAM1, NCOA3, NEK3, NFIA, NFKB1, NLK, NOTCH4, NPAP1, NR1H2, OBSCN, PAX3, PDE4DIP, PDGFRA, PGGT1B, PGR, PIK3C2G, PIK3CA, PML, PMS1,
PRKD1, PRKDC, RAC1, RBPJ, RECQL4, RFC4, RPS6KA5, SEPTIN9, SLC60A1, SPRY2, STAT5A, STK31, SULF2, TAB1, TEC, TET2, TFG, TLR3, TMEM123, TP53, TP63, TTN, UBE3B, UNC13C, VAV1,
VEGFC, VPS13B, WBP4

Gene list: HSC2
A immortal human mouth-derived cell line cell that has the characteristics: Human cell line derived from oral squamous cell carcinoma occurred in 69-yo, male patient. HLA-A 24/. TKG0487 (Deposited from Tohoku Univ.). (Cell Line Ontology, CLO_0051383)
